Organism: Homo sapiens
Source: Enrichr library Elsevier Pathway Collection
Set type: genes taking part in a curated pathway
Resource: http://www.transgene.ru/disease-pathways/

Genes (20):
- RB1 (RB transcriptional corepressor 1)
- LMNA (lamin A/C)
- TOR1AIP1 (torsin 1A interacting protein 1)
- LMNB1 (lamin B1)
- SYNE2 (spectrin repeat containing nuclear envelope protein 2)
- BANF1 (barrier to autointegration nuclear assembly factor 1)
- SYNE1 (spectrin repeat containing nuclear envelope protein 1)
- CASP7 (caspase 7)
- TMPO (thymopoietin)
- PRKCD (protein kinase C delta)
- CASP3 (caspase 3)
- LEMD3 (LEM domain containing 3)
- CBX5 (chromobox 5)
- LEMD2 (LEM domain nuclear envelope protein 2)
- CASP6 (caspase 6)
- LMNB2 (lamin B2)
- SREBF1 (sterol regulatory element binding transcription factor 1)
- LBR (lamin B receptor)
- ZNF239 (zinc finger protein 239)
- EMD (emerin)

Gene set: Nuclear Lamina Cleavage
